# Thalamus, Brain

Organism: Mus musculus
Source: singleCellBase
Tissue: Brain

Markers, PMID 30872278 (20):
Enpp2, Chst1, Pou2f2, Prokr2, Slc18a2, Rora, Cd47, Crabp2, Dmrtb1, Tmem132a, Wif1, Kitl, Hs6st2, Shisa9, Pdzm3, Syt13, Robo2, Elmo1, Ntng1, Id4

Markers, PMID 32650816 (1):
Fign

Papers: Defining developmental diversification of diencephalon neurons through single cell gene expression profiling | DISC:a highly scalable and accurate inference of gene expression and structure for single-cell transcriptomes using semi-supervised deep learning
